Organism: Gallus gallus
Source: Gene Ontology annotations
Aspect: biological process
Evidence codes: IEA electronic annotation

Genes annotated directly (1):
- FOXJ1 (forkhead box J1): involved in, IEA

GO term: metanephric part of ureteric bud development
The development of the portion of the ureteric bud tube that contributes to the morphogenesis of the metanephros.
Identifier: GO:0035502
Parent terms: is a tube development; is a animal gross anatomical part developmental process; part of ureteric bud development; part of metanephros morphogenesis
